Congenital Muscular dystrophy
Homo sapiens, Enrichr library Rare Diseases GeneRIF Gene Lists

Set type: genes associated with a disease
Resource: https://www.ncbi.nlm.nih.gov/gene/about-generif

Genes (115):
- ACSL4 (acyl-CoA synthetase long chain family member 4)
- ACTA1 (actin alpha 1, skeletal muscle)
- AMPD3 (adenosine monophosphate deaminase 3)
- B3GALNT2 (beta-1,3-N-acetylgalactosaminyltransferase 2)
- B4GAT1 (beta-1,4-glucuronyltransferase 1)
- BAX (BCL2 associated X, apoptosis regulator)
- BCL2 (BCL2 apoptosis regulator)
- BGN (biglycan)
- BIN1 (bridging integrator 1)
- CAPN3 (calpain 3)
- CAV1 (caveolin 1)
- CAV3 (caveolin 3)
- CCN2 (cellular communication network factor 2)
- CELF1 (CUGBP Elav-like family member 1)
- CFL2 (cofilin 2)
- CHKB (choline kinase beta)
- CHRNE (cholinergic receptor nicotinic epsilon subunit)
- CLCN1 (chloride voltage-gated channel 1)
- CMD1B (cardiomyopathy, dilated 1B (autosomal dominant))
- CNBP (CCHC-type zinc finger nucleic acid binding protein)
- COL4A1 (collagen type IV alpha 1 chain)
- COL6A1 (collagen type VI alpha 1 chain)
- COL6A2 (collagen type VI alpha 2 chain)
- COL6A3 (collagen type VI alpha 3 chain)
- COL6A5 (collagen type VI alpha 5 chain)
- COL6A6 (collagen type VI alpha 6 chain)
- CRPPA (CDP-L-ribitol pyrophosphorylase A)
- CTHRC1 (collagen triple helix repeat containing 1)
- DAG1 (dystroglycan 1)
- DES (desmin)
- DMD (dystrophin)
- DMPK (DM1 protein kinase)
- DNAJB6 (DnaJ heat shock protein family (Hsp40) member B6)
- DNM2 (dynamin 2)
- DOK7 (docking protein 7)
- DPM2 (dolichyl-phosphate mannosyltransferase subunit 2, regulatory)
- DTNA (dystrobrevin alpha)
- DTNBP1 (dystrobrevin binding protein 1)
- DYSF (dysferlin)
- EEF1A1 (eukaryotic translation elongation factor 1 alpha 1)
- FHL1 (four and a half LIM domains 1)
- FKBP14 (FKBP prolyl isomerase 14)
- FKRP (fukutin related protein)
- FKTN (fukutin)
- FN1 (fibronectin 1)
- GFPT1 (glutamine--fructose-6-phosphate transaminase 1)
- GK (glycerol kinase)
- GMPPA (GDP-mannose pyrophosphorylase A)
- GMPPB (GDP-mannose pyrophosphorylase B)
- GNE (glucosamine (UDP-N-acetyl)-2-epimerase/N-acetylmannosamine kinase)
- HNRNPA2B1 (heterogeneous nuclear ribonucleoprotein A2/B1)
- HSPB8 (heat shock protein family B (small) member 8)
- INPP5K (inositol polyphosphate-5-phosphatase K)
- ISL1 (ISL LIM homeobox 1)
- ITGA7 (integrin subunit alpha 7)
- LAMA1 (laminin subunit alpha 1)
- LAMA2 (laminin subunit alpha 2)
- LAMA5 (laminin subunit alpha 5)
- LAMB1 (laminin subunit beta 1)
- LARGE1 (LARGE xylosyl- and glucuronyltransferase 1)
- LDB3 (LIM domain binding 3)
- LMNA (lamin A/C)
- MAP3K20 (mitogen-activated protein kinase kinase kinase 20)
- MBNL1 (muscleblind like splicing regulator 1)
- MBNL2 (muscleblind like splicing regulator 2)
- MGAT5B (alpha-1,6-mannosylglycoprotein 6-beta-N-acetylglucosaminyltransferase B)
- MSN (moesin)
- MSTN (myostatin)
- MTM1 (myotubularin 1)
- MTMR1 (myotubularin related protein 1)
- MYH7 (myosin heavy chain 7)
- MYO9A (myosin IXA)
- MYOT (myotilin)
- NFKB1 (nuclear factor kappa B subunit 1)
- NR0B1 (nuclear receptor subfamily 0 group B member 1)
- PBX1 (PBX homeobox 1)
- PLA2G6 (phospholipase A2 group VI)
- PLEC (plectin)
- PNPLA2 (patatin like domain 2, triacylglycerol lipase)
- POMGNT1 (protein O-linked mannose N-acetylglucosaminyltransferase 1 (beta 1,2-))
- POMGNT2 (protein O-linked mannose N-acetylglucosaminyltransferase 2 (beta 1,4-))
- POMK (protein O-mannose kinase)
- POMT1 (protein O-mannosyltransferase 1)
- POMT2 (protein O-mannosyltransferase 2)
- PTRH2 (peptidyl-tRNA hydrolase 2)
- PYROXD1 (pyridine nucleotide-disulphide oxidoreductase domain 1)
- RXYLT1 (ribitol xylosyltransferase 1)
- RYR1 (ryanodine receptor 1)
- SBDS (SBDS ribosome maturation factor)
- SCN5A (sodium voltage-gated channel alpha subunit 5)
- SELENON (selenoprotein N)
- SGCA (sarcoglycan alpha)
- SIL1 (SIL1 nucleotide exchange factor)
- SLC5A7 (solute carrier family 5 member 7)
- SMCHD1 (structural maintenance of chromosomes flexible hinge domain containing 1)
- SMG8 (SMG8 nonsense mediated mRNA decay factor)
- SNTB2 (syntrophin beta 2)
- SPARC (secreted protein acidic and cysteine rich)
- SPP1 (secreted phosphoprotein 1)
- SSPN (sarcospan)
- STIM1 (stromal interaction molecule 1)
- SYNC (syncoilin, intermediate filament protein)
- SYNM (synemin)
- SYT2 (synaptotagmin 2)
- TCAP (titin-cap)
- TIMP1 (TIMP metallopeptidase inhibitor 1)
- TK2 (thymidine kinase 2)
- TPM3 (tropomyosin 3)
- TRPV4 (transient receptor potential cation channel subfamily V member 4)
- TTN (titin)
- UTRN (utrophin)
- VEGFA (vascular endothelial growth factor A)
- VWF (von Willebrand factor)
- XRCC6 (X-ray repair cross complementing 6)
- YAP1 (Yes1 associated transcriptional regulator)
